# GATOR1 complex

Organism: Candida albicans SC5314
Source: Gene Ontology annotations
Aspect: cellular component
Evidence codes: IBA biological aspect of ancestor; IEA electronic annotation

A GTPase-activating protein (GAP) complex that regulates TORC1 signaling by interacting with the Rag GTPase. In human, the GATOR1 complex consists of DEPDC5, NPRL2, and NPRL3. In S. cerevisiae, this complex is referred to as SEACIT and contains the Iml1p, Npr2p, and Npr3p proteins.

Genes annotated directly (4):
- CAALFM_CR08680CA (uncharacterized protein): part of, IBA
- NPR2 (nitrogen permease regulating protein): part of, IBA
- IML1 (Iml1p): part of, IBA
- CAALFM_CR01130WA (uncharacterized protein): part of, IEA

Identifier: GO:1990130
Synonyms: IML1 complex; SEACIT complex
Parent terms: is a protein-containing complex; part of Seh1-associated complex
